Disease: acute kidney tubular necrosis
Species: Mus musculus
Database: Alliance of Genome Resources disease annotations
Description: An acute kidney failure that is characterized by necrosis of epithelial tubule cells.
Identifier: DOID:12556
Synonyms: acute renal failure with lesion of tubular necrosis; acute renal failure with tubular necrosis; acute tubular necrosis; acute tubule necrosis; ATN - acute tubular necrosis; Lower Nephron Nephroses
Parent terms: is a acute kidney failure
Evidence codes: IEA electronic annotation

Associated genes (9):
- Tek (TEK receptor tyrosine kinase): marker via orthology, IEA based on Tek (Rno)
- Havcr1 (hepatitis A virus cellular receptor 1): marker via orthology, IEA based on HAVCR1 (Hsa)
- Nog (noggin): marker via orthology, IEA based on Nog (Rno)
- Gsr (glutathione reductase): marker via orthology, IEA based on Gsr (Rno)
- Timd5 (T cell immunoglobulin and mucin domain containing 5): marker via orthology, IEA based on HAVCR1 (Hsa)
- Bmp7 (bone morphogenetic protein 7): marker via orthology, IEA based on Bmp7 (Rno)
- Ak4 (adenylate kinase 4): marker via orthology, IEA based on Ak4 (Rno)
- Timd6 (T cell immunoglobulin and mucin domain containing 6): marker via orthology, IEA based on HAVCR1 (Hsa)
- Timd2 (T cell immunoglobulin and mucin domain containing 2): marker via orthology, IEA based on HAVCR1 (Hsa)
